focal segmental glomerulosclerosis 2
Danio rerio, Alliance of Genome Resources disease annotations

A focal segmental glomerulosclerosis that has material basis in a mutation of the TRPC6 gene on chromosome 11q22.1.

Identifier: DOID:0111129
Synonyms: FSGS2; TRPC6-RELATED CONDITION; TRPC6-RELATED DISORDERS
Parent terms: is a autosomal dominant disease; is a focal segmental glomerulosclerosis
Evidence codes: IEA electronic annotation

Associated genes (2):
- trpc6a (transient receptor potential cation channel, subfamily C, member 6a): implicated via orthology, IEA based on TRPC6 (Hsa), Trpc6 (Mmu)
- trpc6b (transient receptor potential cation channel, subfamily C, member 6b): implicated via orthology, IEA based on TRPC6 (Hsa), Trpc6 (Mmu)
